# Iron-Refractory Iron Deficiency Anemia

Organism: Homo sapiens
Source: DisGeNET, all sources
Class: Disease or Syndrome

Score 0.3 or more (3):
- TMPRSS6 (transmembrane serine protease 6)
- LPIN2 (lipin 2)
- ACVR1 (activin A receptor type 1)

Score 0.1 to 0.3 (24):
HBA2, IREB2, HBA1, ACVRL1, ATRX, CP, ENG, FECH, GDF2, HBB, HBD, HBG1, SMAD4, PSMB8, SMPD1, TEK, WAS, WIPF1, IRX5, AGGF1, SLC29A3, HAMP, SRD5A3, PUS1

Score below 0.1, mostly text-mined (24):
SLC11A2, DMRT1, CHMP2B, ALAS2, TFRC, CAT, DNM2, EPO, SLC25A38, HJV, ACO1, ALB, BMP1, FABP3, HBG2, HFE, IDUA, LDLR, PCBP1, TFR2, TRNT1, STEAP3, BDH2, ERFE

UMLS: C0085576
